Organism: Homo sapiens
Source: Harmonizome dataset GO Biological Process Annotations 2023
Set type: biological process
Association: gene-biological process associations from curated gene annotations
Measurement: association by literature curation

Genes (16):
- AP4M1 (adaptor related protein complex 4 subunit mu 1)
- AP2A1 (adaptor related protein complex 2 subunit alpha 1)
- KIF16B (kinesin family member 16B)
- RAB14 (RAB14, member RAS oncogene family)
- CORO7 (coronin 7)
- MON2 (MON2 regulator of endosome-to-Golgi trafficking)
- VPS13A (vacuolar protein sorting 13 homolog A)
- AP1AR (adaptor related protein complex 1 associated regulatory protein)
- WIPI1 (WD repeat domain, phosphoinositide interacting 1)
- VPS13C (vacuolar protein sorting 13 homolog C)
- SYS1 (SYS1 golgi trafficking protein)
- KLHL20 (kelch like family member 20)
- DOP1B (DOP1 leucine zipper like protein B)
- GBF1 (golgi brefeldin A resistant guanine nucleotide exchange factor 1)
- EPS15 (epidermal growth factor receptor pathway substrate 15)
- SORT1 (sortilin 1)

Gene set: Golgi to endosome transport
The directed movement of substances from the Golgi to early sorting endosomes. Clathrin vesicles transport substances from the trans-Golgi to endosomes. (Gene Ontology, GO_0006895)
Link: http://amigo.geneontology.org/amigo/term/GO_0006895
